Set: GOBP_RESPONSE_TO_ISOQUINOLINE_ALKALOID
Species: Mus musculus
Database: MSigDB 2026.2.Mm, GO biological process
Description: response to isoquinoline alkaloid
Exact source: GO:0014072

Members (22):
Adcy8, Adra1b, Adra2a, Cartpt, Creb1, Drd2, Drd3, Fosb, Gabrb3, Gria1, Grin1, Mecp2, Npy1r, Oprm1, Pnoc, Ppp1r1b, Ppp1r9b, Ppp2r2a, Ppp5c, Prkce, Prkcg, Slc1a1
